Organism: Homo sapiens
Source: Probes & Drugs

Targets (14):
- ASPH (aspartate beta-hydroxylase): biochemical pActivity 5.34
- HDA106: biochemical pActivity 5.7
- HDAC1 (histone deacetylase 1): biochemical pActivity 5.85
- HDAC10 (histone deacetylase 10): biochemical pActivity 5.43
- HDAC11 (histone deacetylase 11): biochemical pActivity 5.42
- HDAC2 (histone deacetylase 2): biochemical pActivity 5.2
- HDAC3 (histone deacetylase 3): biochemical pActivity 5.9
- HDAC4 (histone deacetylase 4): biochemical pActivity 4.76
- HDAC5 (histone deacetylase 5): biochemical pActivity 5.47
- HDAC6 (histone deacetylase 6): inhibitor; biochemical pActivity 8.4; cellular pActivity 5.57
- HDAC7 (histone deacetylase 7): biochemical pActivity 5.01
- HDAC8 (histone deacetylase 8): biochemical pActivity 5.9
- HDAC9 (histone deacetylase 9): biochemical pActivity 5.37
- NCOR2 (nuclear receptor corepressor 2): biochemical pActivity 5.9

Compound: TUBACIN
